Organism: Schizosaccharomyces pombe
Source: Gene Ontology annotations
Aspect: biological process
Evidence codes: IBA biological aspect of ancestor

Genes annotated directly (3):
- SPOM_SPBC23G7.13C (urea transporter): involved in, IBA
- SPOM_SPBPB8B6.02C (urea transporter): involved in, IBA
- SPOM_SPAC869.03C (urea transporter): involved in, IBA

GO term: spermidine transport
The directed movement of spermidine, N-(3-aminopropyl)-1,4-diaminobutane, a polyamine formed by the transfer of a propylamine group from decarboxylated S-adenosylmethionine to putrescine, into, out of or within a cell, or between cells, by means of some agent such as a transporter or pore.
Identifier: GO:0015848
Parent terms: is a polyamine transport
Child terms with annotated genes: spermidine transmembrane transport (3)
